# UBE2D1

Organism: Homo sapiens
Source: miEAA, miRTarBase mature

microRNAs (51):
hsa-miR-128-3p hsa-miR-188-5p hsa-miR-192-5p hsa-miR-200b-3p hsa-miR-200c-3p hsa-miR-215-5p hsa-miR-219a-1-3p hsa-miR-27a-3p hsa-miR-27b-3p hsa-miR-3148 hsa-miR-33a-3p hsa-miR-409-3p hsa-miR-429 hsa-miR-452-5p hsa-miR-4676-3p hsa-miR-4699-3p hsa-miR-489-3p hsa-miR-513a-5p hsa-miR-548a-5p hsa-miR-548ab hsa-miR-548ac hsa-miR-548ad-5p hsa-miR-548ae-5p hsa-miR-548ak hsa-miR-548am-5p
hsa-miR-548ap-5p hsa-miR-548aq-5p hsa-miR-548ar-5p hsa-miR-548as-5p hsa-miR-548au-5p hsa-miR-548ay-5p hsa-miR-548b-5p hsa-miR-548bb-3p hsa-miR-548bb-5p hsa-miR-548c-5p hsa-miR-548d-3p hsa-miR-548d-5p hsa-miR-548h-3p hsa-miR-548h-5p hsa-miR-548i hsa-miR-548j-5p hsa-miR-548n hsa-miR-548o-5p hsa-miR-548w hsa-miR-548y hsa-miR-548z hsa-miR-559 hsa-miR-571 hsa-miR-653-5p hsa-miR-7158-5p
hsa-miR-892c-3p
